ZNF627 (zinc finger protein 627)
Homo sapiens, ChEA3 tissue library, pancreas

Content: genes co-expressed with the factor in samples of this tissue

Co-expressed genes (300):
PPP4R2 THAP9 ELMOD2 TMEM167A CDC42 CAND1 ASNSD1 MSANTD4 SMARCAD1 IFT70A LIN7C ZIK1 POLR2B SAR1A RTCB DHX40 FAM169A ZNF24 COPB1 MARCHF7 POLR2M RPRD1A MATR3 EAF1 ZNF304
UBE2W ATP5F1A SLC30A9 RANBP6 EPB41L5 SOCS6 CNOT7 SLC71A1 TMTC3 ZNF322 IFT70B TRIM23 TUBA1A PRMT9 ZNF329 ZNF561 ZZZ3 SMAD4 ZNF468 TYW2 BBS12 GPBP1 ZNF140 GXYLT1P4 PPP1CB
RAB33B ARMH4 GXYLT1P3 ZBTB6 ANKMY2 SMAD5 PLRG1 MIB1 MORF4L2 ZNF510 ACTR8 SELENOI ZNF649 CTNNB1 SPART APPBP2 SLC25A46 ZNF180 CCNC TMED7 CASD1 GCC1 SPAST SMU1 ELP2
GNAI3 TMEM263 KLHL7 MAP2K4 ZNF658B FEM1B PJA1 RIMBP3C ATP2B1 PEX13 TMED2 ZBTB10 TRAPPC8 GOLT1B TMEM183A FBXL5 OSTC PDCL ABHD13 TAF7 BTBD10 TBC1D23 UBE3A PRPSAP2 ADH5
GSKIP PGM3 EIF4B RDH11 EXOC8 YIPF5 PCDHAC1 MAGED2 SRP54 KAT14 MFAP3 PAPSS1 LEMD3 CAMK2D TVP23C-CDRT4 PANK3 ARMCX5 ZNF625-ZNF20 SRP9 SPOPL GPRASP2 MIER3 HIGD1A FASTKD2 RPS3A
CMTM6 COPB2 NUDT12 TRUB1 AZIN1 DMXL1 SIKE1 NRAS CMTR2 SHQ1 BBS7 C3orf38 UFM1 HNRNPLL ZNF518B ZNF286A HSPA13 FIG4 ZNF35 RLIM SERINC1 PPP1R8 PSMD10 CDS2 FBXO21
HNRNPC ZSCAN12 ATP6V1A RNF152 PDIA6 TCAIM MAPK6 TIGD4 G3BP2 SETMAR ZNF491 MTMR6 FBXO38 TMX2P1 KLHL9 ZNF410 UBA3 ZNF613 NUP133 ZNF45 CSDE1 HFM1 SLC31A1 RNF14 AAGAB
ZSCAN23 ANKRD46 HOMER1 MIS12 HACD3 BBS10 SCAMP1 SC5D BZW1 GHITM MAGT1 ZNF28 DCPH1 DNAJB14 PNPLA8 ZNF616 ZNF776 IST1 HSF2 COP1 RGS22 BTBD3 WDR47 ZNF816 ZNF772
GRSF1 TMEM38B RAD23B SNX14 NAT1 INPP5F KIAA0232 OBI1 MED23 CCDC126 SPCS3 CLCN3 ZNF420 ACAA2 PRKAR1A PAFAH1B2 RARS2 ZNF443 LRP6 ZDBF2 TNPO1 CDC42EP3P1 ETNK1 THUMPD3 ZNF14
RFK DNAJA2 ZNF214 SSR2 UBTD2 RPS6KC1 ARPP19 HSD17B4 KLHL12 HAPSTR1 PAIP1 LYSMD3 DHX15 MAP3K4 ZNF614 CYP51A1 PLAA ZNF845 RANBP2 NECAP1 SAMTOR TIGD2 TVP23B TULP4 ZDHHC21
N4BP2 ZFYVE9 XRCC6 ATXN7L3B ADGRV1 KLHDC10 FOCAD WTAP FBXO33 ZNF502 ZNF354C ZNF197 C9orf72 TM9SF2 EXOC2 ATAD1 ZNF184 CAAP1 PCDHA6 NBAS PALS2 ARL5A ZNF484 ZNF879 ARL1
FNBP1L SP4 ELOVL4 PNMA8A HMGCR PTAR1 ELP3 METTL14 ZUP1 USP38 GNPAT BTBD8 SLC39A9 DPH3 SCOC HSDL1 MATCAP2 DNAJC3 BAG5 ZNF256 GDI2 GCNT4 TSNAX NUP58 ASB7
